Organism: Homo sapiens
Source: Enrichr library GO Molecular Function 2026
Set type: genes annotated to a Gene Ontology molecular function
Resource: http://www.geneontology.org/

Genes (15):
BAG5 CDKN2A FBXO5 GLMN HTRA2 LIMK1 OTUB1 PARK7 RPL11 RPL23 RPL37 RPL5 RPS15 RPS20 RPS7

Gene set: Ubiquitin-protein Transferase Inhibitor Activity (GO:0055105)
